complex cortical dysplasia with other brain malformations
Xenopus laevis, Alliance of Genome Resources disease annotations

A brain disease characterized by aberrant neuronal migration and disturbed axonal guidance resulting in variable brain malformations.

Identifier: DOID:0090131
Synonyms: CDCBM; cerebral cortical dysplasia; cerebral cortical dysplasias; Cortical Development Malformation; Cortical Dysplasia; Cortical Dysplasias
Parent terms: is a Nervous System Malformations; is a brain disease
Child terms with annotated genes: complex cortical dysplasia with other brain malformations 9 (2); complex cortical dysplasia with other brain malformations 12 (2); complex cortical dysplasia with other brain malformations 11 (2); complex cortical dysplasia with other brain malformations 10 (2); complex cortical dysplasia with other brain malformations 14A (2); complex cortical dysplasia with other brain malformations 14B (2); complex cortical dysplasia with other brain malformations 15 (1); complex cortical dysplasia with other brain malformations 7 (2); complex cortical dysplasia with other brain malformations 2 (2); complex cortical dysplasia with other brain malformations 3 (2); complex cortical dysplasia with other brain malformations 6 (2); complex cortical dysplasia with other brain malformations 1 (2); complex cortical dysplasia with other brain malformations 4 (2); CK syndrome (2); Malformations of Cortical Development, Group III (6); Malformations of Cortical Development, Group II (58); Malformations of Cortical Development, Group I (238)
Further genes annotated only to more specific terms: 306
Evidence codes: IEA electronic annotation

Associated genes (10):
- dmrta2.L (DMRT like family A2 L homeolog): implicated via orthology, IEA based on DMRTA2 (Hsa)
- dmrta2.S (DMRT like family A2 S homeolog): implicated via orthology, IEA based on DMRTA2 (Hsa)
- emx2.L (empty spiracles homeobox 2 L homeolog): implicated via orthology, IEA based on EMX2 (Hsa)
- emx2.S (empty spiracles homeobox 2 S homeolog): implicated via orthology, IEA based on EMX2 (Hsa)
- foxp1.L (forkhead box P1 L homeolog): marker via orthology, IEA based on FOXP1 (Hsa)
- foxp1.S (forkhead box P1 S homeolog): marker via orthology, IEA based on FOXP1 (Hsa)
- pten.L (phosphatase and tensin homolog L homeolog): implicated via orthology, IEA based on PTEN (Hsa)
- pten.S (phosphatase and tensin homolog S homeolog): implicated via orthology, IEA based on PTEN (Hsa)
- six3.L (SIX homeobox 3 L homeolog): implicated via orthology, IEA based on SIX3 (Hsa)
- six3.S (SIX homeobox 3 S homeolog): implicated via orthology, IEA based on SIX3 (Hsa)
